ABplapapppa
Caenorhabditis elegans, Alliance of Genome Resources curated wild-type expression

embryonic cell

Identifier: WBbt:0006593
Parent terms: is a apoptotic cell; is a embryonic cell

Genes expressed here (3):
- egl-18 (Putative transcription factor egl-18): (Nematoda Life Stage, in situ reporter) PMID:11532911
- elt-6 (Transcription factor elt-6): (Nematoda Life Stage, in situ reporter) PMID:11532911
- ten-1 (EGF-like domain-containing protein;Teneurin-1;Tox-GHH domain-containing protein): (Nematoda Life Stage, in situ reporter) PMID:15936327
